# coenzyme A transmembrane transporter activity

Organism: Macaca mulatta
Source: Gene Ontology annotations
Aspect: molecular function
Evidence codes: IBA biological aspect of ancestor; IEA electronic annotation

Enables the transfer of coenzyme A from one side of a membrane to the other. Coenzyme A, 3'-phosphoadenosine-(5')diphospho(4')pantatheine, is an acyl carrier in many acylation and acyl-transfer reactions in which the intermediate is a thiol ester.

Genes annotated directly (2):
- SLC25A17 (solute carrier family 25 member 17): enables, IEA; IBA
- SLC25A42 (solute carrier family 25 member 42): enables, IEA

Identifier: GO:0015228
Parent terms: is a organophosphate ester transmembrane transporter activity; is a nucleobase-containing compound transmembrane transporter activity; is a sulfur compound transmembrane transporter activity
